combined malonic and methylmalonic acidemia
Rattus norvegicus, Alliance of Genome Resources disease annotations

An organic acidemia characterized by elevated levels of methylmalonic acid and malonic acid in body fluids typically resulting in developmental delay and failure to thrive in children and neurological symptoms in adults that has material basis in homozygous or compound heterozygous mutation in ACSF3 on 16q24.3.

Identifier: DOID:0111263
Synonyms: ACSF3-related disorder; CMAMMA; combined malonic and methylmalonic aciduria
Parent terms: is a autosomal recessive disease; is a organic acidemia
Evidence codes: IEA electronic annotation

Associated genes (1):
- Acsf3 (acyl-CoA synthetase family member 3): implicated via orthology, IEA based on ACSF3 (Hsa)
